# UCCCCUU

Organism: Mus musculus
Source: miEAA, miRBase Seed family mature

microRNAs (1):
mmu-miR-6949-3p
